Organism: Homo sapiens
Source: DisGeNET, all sources
Class: Disease or Syndrome

Score 0.3 or more (3):
- ICAM1 (intercellular adhesion molecule 1)
- PPARG (peroxisome proliferator activated receptor gamma)
- HMGB1 (high mobility group box 1)

Score 0.1 to 0.3 (1):
ACE

Score below 0.1, mostly text-mined (21):
- TNF (tumor necrosis factor)
- VEGFA (vascular endothelial growth factor A)
- ALB (albumin)
- ALOX15 (arachidonate 15-lipoxygenase)
- CD40 (CD40 molecule)
- IL1B (interleukin 1 beta)
- CXCL10 (C-X-C motif chemokine ligand 10)
- LRP1 (LDL receptor related protein 1)
- NOS2 (nitric oxide synthase 2)
- SERPINF1 (serpin family F member 1)
- POU4F1 (POU class 4 homeobox 1)
- PPARD (peroxisome proliferator activated receptor delta)
- PTPRC (protein tyrosine phosphatase receptor type C)
- RBP4 (retinol binding protein 4)
- CCL8 (C-C motif chemokine ligand 8)
- TLR4 (toll like receptor 4)
- VCAM1 (vascular cell adhesion molecule 1)
- ADIPOQ (adiponectin, C1Q and collagen domain containing)
- PNPLA2 (patatin like domain 2, triacylglycerol lipase)
- MIR15A (microRNA 15a)
- CARD17P (caspase recruitment domain family member 17, pseudogene)

Disease: Leukostasis
UMLS: C0282548
